Organism: Homo sapiens
Source: TISSUES (Jensen lab), knowledge channel; confidence from 1 to 5
Aspect: BrendaTissueOBO

Genes annotated directly: confidence 4, UniProtKB-RC (10):
AQP1, CD44, CHI3L2, CILP, GDF5, HSPA5, SLC2A1, SLC2A3, SLC2A9, SYVN1

Term: articular cartilage
A thin layer of cartilage, usually hyaline, on the articular surface of bones in synovial joints.
Identifier: BTO:0001572
Parent terms: is a cartilage; part of joint
